subapical part of cell
Macaca mulatta, Gene Ontology annotations

The region of a polarized cell that is just below the apical region. For example, in a polarized epithelial cell, the apical region has an exposed surface and lies opposite to the basal lamina that separates the epithelium from other tissue so the subapical region is further from the exposed surface and closer to the basal lamina.

Identifier: GO:0120219
Synonyms: subapical region of cell
Parent terms: is a cellular anatomical structure
Aspect: cellular component
Evidence codes: IBA biological aspect of ancestor; IEA electronic annotation

Genes annotated directly (2):
- BBLN (bublin coiled coil protein): is active in, IBA | located in, IEA
- CROCC (ciliary rootlet coiled-coil, rootletin): located in, IEA
